Relations of Homo sapiens TMBIM1 in MSigDB transcription factor motif sets, through Pathway Commons

TMBIM1 has its expression controlled by FOXO4; GATA1; HNF4A; MYOD1; TCF3; TP53.